# abnormal phrenic nerve innervation pattern to diaphragm

Organism: Mus musculus (genes given as human orthologs)
Source: Harmonizome dataset MPO Gene-Phenotype Associations
Set type: phenotype
Association: gene-phenotype associations from phenotyping studies of knockout mice
Measurement: association by various assays depending on phenotype

any changes in the placement, morphology or number of the portion of phrenic nerve fibers providing motor supply to the diaphragm (Mammalian Phenotype Ontology, MP_0012055)

Genes (7):
- CLP1 (cleavage factor polyribonucleotide kinase subunit 1)
- ERBB2 (erb-b2 receptor tyrosine kinase 2)
- UNC5C (unc-5 netrin receptor C)
- CLIP3 (CAP-Gly domain containing linker protein 3)
- LMNB1 (lamin B1)
- ECEL1 (endothelin converting enzyme like 1)
- CHRNG (cholinergic receptor nicotinic gamma subunit)

Link: http://www.informatics.jax.org/searches/Phat.cgi?id=MP:0012055
